# Memory B Cell Blood Human

Organism: Homo sapiens
Source: Enrichr library CellMarker 2024
Set type: marker genes of a cell type
Resource: http://bio-bigdata.hrbmu.edu.cn/CellMarker/

Genes (25):
AQP5, ARID1A, CD19, CD22, CD24, CD27, CD38, CD70, CD86, CR2, CXCR3, EBI3, FAS, KIF16B, KIR2DL1, KLF10, KLK1, MS4A1, NEDD4L, QPCT, SMAD4, TCF7, TFEC, TSC2, ZBTB32
